Relations of Homo sapiens KRT8P12 in curated interaction databases, through Pathway Commons

KRT8P12 interacts with DDX39A (BioGRID) [PMID 32393512]; MAGEA2 (BioGRID) [PMID 25416956]; MAGEA2B (BioGRID) [PMID 25416956]; ZDHHC17 (BioGRID) [PMID 24705354].